josamycin
Homo sapiens, DSigDB

Evidence: PubChem bioassay activity

Targets (1):
- ABCB1 (ATP binding cassette subfamily B member 1)
